Organism: Caenorhabditis elegans
Source: Alliance of Genome Resources curated wild-type expression

Genes expressed here (135):
- acc-1 (Acetylcholine-gated chloride channel subunit acc-1;Ligand-gated ion channel 50): (Nematoda Life Stage, in situ reporter) PMID:26705699
- acp-2 (ACid Phosphatase family): (Nematoda Life Stage, in situ reporter) PMID:23233530
- acr-23 (Acetylcholine receptor monepantel-1;Betaine receptor acr-23): (Nematoda Life Stage, in situ reporter) PMID:24212673
- adm-4 (Disintegrin and metalloproteinase domain-containing protein 17 homolog): (Nematoda Life Stage, in situ reporter) PMID:35294233
- aha-1 (Aryl hydrocarbon receptor nuclear translocator homolog): (Nematoda Life Stage, in situ reporter) PMID:23825972
- ahr-1 (Aryl hydrocarbon receptor protein 1): (Nematoda Life Stage, in situ reporter) PMID:15136141; (Nematoda Life Stage, in situ reporter) PMID:30291162
- alr-1 (Homeobox ARX homolog alr-1): (Nematoda Life Stage, in situ reporter) PMID:16055504; (Nematoda Life Stage, in situ reporter) PMID:26539892; 3 more
- ari-1.1 (E3 ubiquitin-protein ligase ari-1.1): (Nematoda Life Stage, in situ reporter) PMID:26539892
- C03A3.3 (Metallo-beta-lactamase domain-containing protein): (Nematoda Life Stage, in situ reporter) PMID:12124626
- cam-1 (Tyrosine-protein kinase receptor cam-1): (Nematoda Life Stage, in situ reporter) PMID:10556063
- cct-2 (T-complex protein 1 subunit beta): (Nematoda Life Stage, in situ reporter) PMID:12124626
- cct-4 (T-complex protein 1 subunit delta): (Nematoda Life Stage, in situ reporter) PMID:12124626
- ceh-100 (Homeobox domain-containing protein): (L4 larva Ce, expression assay) PMID:32814896
- ceh-13 (Homeobox protein ceh-13): (Nematoda Life Stage, in situ reporter) PMID:26547238; (Nematoda Life Stage, in situ reporter) PMID:26539892
- ceh-14 (LIM/homeobox protein ceh-14): (Nematoda Life Stage, in situ reporter) PMID:23608457
- ceh-18 (Homeobox protein ceh-18;POU domain protein): (L4 larva Ce, in situ reporter) PMID:32814896
- ceh-21 (Homeobox protein ceh-21): (L4 larva Ce, in situ reporter) PMID:32814896
- ceh-30 (Homeobox protein ceh-30): (L4 larva Ce, in situ reporter) PMID:32814896
- ceh-38 (Homeobox protein ceh-38;One cut domain family member): (L4 larva Ce, in situ reporter) PMID:32814896
- ceh-39 (Homeobox protein ceh-39): (L4 larva Ce, in situ reporter) PMID:32814896
- ceh-41 (Homeobox domain-containing protein): (L4 larva Ce, in situ reporter) PMID:32814896
- ceh-44 (Homeobox protein cut-like ceh-44): (L4 larva Ce, expression assay) PMID:32814896
- ceh-48 (One cut domain family member): (L4 larva Ce, in situ reporter) PMID:32814896
- ceh-58 (Homeobox domain-containing protein): (L4 larva Ce, expression assay) PMID:32814896
- ceh-74 (Homeobox domain-containing protein): (L4 larva Ce, in situ reporter) PMID:32814896
- ceh-82 (Homeobox domain-containing protein): (L4 larva Ce, in situ reporter) PMID:32814896
- ceh-88 (Homeobox domain-containing protein): (L4 larva Ce, in situ reporter) PMID:32814896
- ceh-89 (Homeodomain-only protein): (L4 larva Ce, expression assay) PMID:32814896
- chdp-1 (Calponin homology domain-containing protein): (fully-elongated embryo Ce, in situ reporter) PMID:27415421; (larva Ce, in situ reporter) PMID:27415421; 1 more
- chhy-1 (Chondroitin hydrolase): (Nematoda Life Stage, in situ reporter) PMID:20576486
- clec-38 (C-type lectin domain-containing protein 38): (Nematoda Life Stage, in situ reporter) PMID:18434533
- coel-1 (Tubulin-specific chaperone cofactor E-like protein): (Nematoda Life Stage, in situ reporter) PMID:24098140
- daf-1 (Cell surface receptor daf-1): (Nematoda Life Stage, in situ reporter) PMID:10887089
- deg-3 (Acetylcholine receptor subunit alpha-type deg-3): (Nematoda Life Stage, in situ reporter) PMID:7718248
- degt-1 (Acid-sensing ion channel 1): (Nematoda Life Stage, in situ reporter) PMID:20512132
- dgn-1 (Dystroglycan 1): (Nematoda Life Stage, in situ reporter) PMID:22275151; (Nematoda Life Stage, in situ reporter) PMID:26539892
- dlk-1 (Mitogen-activated protein kinase kinase kinase dlk-1): (Nematoda Life Stage, in situ reporter) PMID:25359212
- dop-1 (Dopamine receptor 1): (Nematoda Life Stage, in situ reporter) PMID:14739932
- dsh-1 (DiSHevelled related): (Nematoda Life Stage, in situ reporter) PMID:26460008
- dyn-1 (Dynamin): (Nematoda Life Stage, in situ reporter) PMID:26539892
- eat-4 (Major facilitator superfamily (MFS) profile domain-containing protein;putative vesicular glutamate transporter eat-4): (Nematoda Life Stage, in situ reporter) PMID:9870947; (Nematoda Life Stage, in situ reporter) PMID:24243022; 1 more
- egl-2 (Potassium voltage-gated channel protein eag): (Nematoda Life Stage, in situ reporter) PMID:26539892
- egl-5 (Homeobox protein egl-5): (L4 larva Ce, in situ reporter) PMID:32814896; (Nematoda Life Stage, in situ reporter) PMID:26539892; 1 more
- elp-1 (Echinoderm microtubule-associated protein-like elp-1;HELP domain-containing protein): (Nematoda Life Stage, in situ reporter) PMID:19014691
- elpc-1 (Elongator complex protein 1): (Nematoda Life Stage, in situ reporter) PMID:26539892; (Nematoda Life Stage, in situ reporter) PMID:19593383
- exc-9 (Cysteine-rich protein 1): (Nematoda Life Stage, in situ reporter) PMID:26539892
- flp-20 (FMRF-Like Peptide): (Nematoda Life Stage, in situ reporter) PMID:15236235; (Nematoda Life Stage, in situ reporter) PMID:33378642
- frpr-12 (G-protein coupled receptors family 1 profile domain-containing protein): (Nematoda Life Stage, in situ reporter) PMID:34741504
- gab-1 (Gamma-aminobutyric acid receptor subunit beta): (Nematoda Life Stage, in situ reporter) PMID:22087002; (Nematoda Life Stage, in situ reporter) PMID:27740909
- gcy-35 (Guanylate cyclase domain-containing protein;Soluble guanylate cyclase gcy-35): (Nematoda Life Stage, in situ reporter) PMID:15220933
- glr-8 (Ionotropic glutamate receptor L-glutamate and glycine-binding domain-containing protein): (Nematoda Life Stage, in situ reporter) PMID:11222641; (Nematoda Life Stage, in situ reporter) PMID:33378642
- gpa-16 (Guanine nucleotide-binding protein alpha-16 subunit): (Nematoda Life Stage, in situ reporter) PMID:10192394
- hlh-14 (Helix-loop-helix protein 14): (Nematoda Life Stage, in situ reporter) PMID:21698137
- hmbx-1 (Homeobox-containing protein 1): (L4 larva Ce, in situ reporter) PMID:32814896
- inx-13 (Innexin): (Nematoda Life Stage, in situ reporter) PMID:26539892
- inx-3 (Innexin-3): (Nematoda Life Stage, in situ reporter) PMID:19621339
- inx-7 (Innexin;Innexin-7): (Nematoda Life Stage, in situ reporter) PMID:19621339
- klp-20 (Kinesin-like protein klp-20): (L1 larva Ce, expression assay) PMID:36893881
- kqt-1 (Potassium voltage-gated channel subfamily KQT member 5): (Nematoda Life Stage, in situ reporter) PMID:15797864
- kqt-3 (Potassium voltage-gated channel subfamily KQT member 1): (Nematoda Life Stage, in situ reporter) PMID:15797864
- kvs-4 (BTB domain-containing protein;putative voltage-gated potassium channel subunit kvs-4): (Nematoda Life Stage, in situ reporter) PMID:26762178
- lgc-12 (Ligand-Gated ion Channel): (Nematoda Life Stage, in situ reporter) PMID:26539892; (Nematoda Life Stage, in situ reporter) PMID:22087002
- lgc-37 (Ligand-Gated ion Channel): (Nematoda Life Stage, in situ reporter) PMID:27740909; (Nematoda Life Stage, in situ reporter) PMID:22087002
- lin-14 (Protein lin-14): (Nematoda Life Stage, in situ reporter) PMID:28930688; (Nematoda Life Stage, in situ reporter) PMID:22692424
- lin-29 (C2H2-type domain-containing protein;Zinc finger transcription factor lin-29): (adult Ce, expression assay) PMID:30599092; (L4 larva Ce, expression assay) PMID:30599092
- lin-4 (ncRNA): (Nematoda Life Stage, in situ reporter) PMID:22692424
- lin-41 (Protein lin-41): (Nematoda Life Stage, expression assay) PMID:35622497
- mab-21 (Protein male abnormal 21): (Nematoda Life Stage, in situ reporter) PMID:26539892; (Nematoda Life Stage, in situ reporter) PMID:11500979
- max-2 (Serine/threonine-protein kinase max-2;non-specific serine/threonine protein kinase): (Nematoda Life Stage, in situ reporter) PMID:17050621
- mbl-1 (Muscleblind-like protein): (Nematoda Life Stage, in situ reporter) PMID:37603562
- mec-10 (Degenerin mec-10): (Nematoda Life Stage, in situ reporter) PMID:20512132
- mec-17 (Alpha-tubulin N-acetyltransferase 1;N-acetyltransferase domain-containing protein): (Nematoda Life Stage, in situ reporter) PMID:12124626
- mec-18 (AMP-binding domain-containing protein): (Nematoda Life Stage, in situ reporter) PMID:23825972
- mec-19 (uncharacterized protein): (Nematoda Life Stage, in situ reporter) PMID:22087002
- mec-2 (Band 7 domain-containing protein;Mechanosensory protein 2): (Nematoda Life Stage, immunohistochemistry) PMID:15530389; (Nematoda Life Stage, in situ reporter) PMID:7477350; 1 more
- mec-3 (Mechanosensory protein 3): (L4 larva Ce, in situ reporter) PMID:32814896; (Nematoda Life Stage, in situ reporter) PMID:33378642; 2 more
- mec-4 (Degenerin mec-4): (Nematoda Life Stage, immunohistochemistry) PMID:8655580; (Nematoda Life Stage, in situ reporter) PMID:9735371; 1 more
- mec-6 (Mechanosensory abnormality protein 6): (Nematoda Life Stage, in situ reporter) PMID:12478294
- mec-7 (Tubulin beta-1 chain): (Nematoda Life Stage, immunohistochemistry) PMID:7983175; (Nematoda Life Stage, immunohistochemistry) PMID:8187641; 3 more
- mfb-1 (F-box domain-containing protein): (Nematoda Life Stage, RNA in situ) PMID:25653375
- micu-1 (Calcium uptake protein 1 homolog, mitochondrial): (Nematoda Life Stage, in situ reporter) PMID:31983639
- mig-10 (Abnormal cell migration protein 10): (Nematoda Life Stage, in situ reporter) PMID:26539892
- mig-2 (Ras-related C3 botulinum toxin substrate 1;Signal recognition particle protein): (Nematoda Life Stage, in situ reporter) PMID:26539892
- mir-241 (ncRNA): (Nematoda Life Stage, in situ reporter) PMID:26539892
- mps-1 (MiRP K channel accessory Subunit): (Nematoda Life Stage, in situ reporter) PMID:12533541
- mtd-1 (Protein mtd-1): (Nematoda Life Stage, in situ reporter) PMID:12385749
- nck-1 (NCK (Non-Catalytic region of tyrosine Kinase) adaptor protein family): (Nematoda Life Stage, in situ reporter) PMID:21443870; (Nematoda Life Stage, in situ reporter) PMID:22383893
- ncs-7 (EF-hand domain-containing protein): (Nematoda Life Stage, in situ reporter) PMID:22087002
- nid-1 (Nidogen): (Nematoda Life Stage, RNA in situ) PMID:10753123
- nipi-3 (Protein nipi-3): (Nematoda Life Stage, in situ reporter) PMID:26539892; (Nematoda Life Stage, in situ reporter) PMID:18394898
- nlp-69 (Neuropeptide-Like Protein): (Nematoda Life Stage, in situ reporter) PMID:22087002
- nlp-7 (Neuropeptide-like protein 7): (Nematoda Life Stage, in situ reporter) PMID:19875417
- nob-1 (Homeobox protein nob-1): (Nematoda Life Stage, in situ reporter) PMID:26547238
- nssp-76 (Activin_recp domain-containing protein): (Nematoda Life Stage, in situ reporter) PMID:12124626
- pag-3 (Zinc finger protein GFI1 homolog pag-3): (Nematoda Life Stage, in situ reporter) PMID:9169852
- pat-2 (Integrin alpha pat-2): (Nematoda Life Stage, in situ reporter) PMID:24806678
- pat-4 (Integrin-linked protein kinase homolog pat-4): (Nematoda Life Stage, in situ reporter) PMID:12015115
- pat-6 (Paralyzed arrest at two-fold protein 6): (Nematoda Life Stage, in situ reporter) PMID:12781130
- pdfr-1 (Calcitonin receptor-like protein 1): (Nematoda Life Stage, in situ reporter) PMID:33378642; (Nematoda Life Stage, in situ reporter) PMID:18390545; 1 more
- php-3 (Homeobox protein php-3): (Nematoda Life Stage, in situ reporter) PMID:26539892
- pkc-1 (Protein kinase C;Protein kinase C-like 1B): (Nematoda Life Stage, immunohistochemistry) PMID:8132661
- poml-1 (PON (paraoxonase) and MEC-6 Like): (Nematoda Life Stage, in situ reporter) PMID:26539892; (Nematoda Life Stage, in situ reporter) PMID:22087002
- prde-1 (piRNA biogenesis factor prde-1): (adult Ce, RNA in situ) PMID:29395906
- ptl-1 (Microtubule-associated protein): (Nematoda Life Stage, in situ reporter) PMID:18807071; (Nematoda Life Stage, immunohistochemistry) PMID:8937984
- ptrn-1 (Patronin (microtubule-binding protein) homolog): (Nematoda Life Stage, in situ reporter) PMID:25437544
- rfip-1 (FIP-RBD domain-containing protein): (Nematoda Life Stage, RNA in situ) PMID:26539892; (Nematoda Life Stage, in situ reporter) PMID:26539892
- rhgf-1 (Guanine nucleotide exchange factor): (Nematoda Life Stage, in situ reporter) PMID:14657363; (Nematoda Life Stage, in situ reporter) PMID:25359212
- rhgf-2 (DH domain-containing protein): (Nematoda Life Stage, in situ reporter) PMID:22363657
- rpm-1 (E3 ubiquitin-protein ligase rpm-1): (Nematoda Life Stage, in situ reporter) PMID:18385318
- sam-10 (Single-stranded DNA-binding protein homolog sam-10): (Nematoda Life Stage, in situ reporter) PMID:21115607; (Nematoda Life Stage, in situ reporter) PMID:26539892
- shw-3 (BTB domain-containing protein): (Nematoda Life Stage, immunohistochemistry) PMID:19387491; (Nematoda Life Stage, in situ reporter) PMID:19387491
- spas-1 (Spastin homolog): (L4 larva Ce, in situ reporter) PMID:32550364
- srg-31 (Serpentine receptor class gamma-31): (Nematoda Life Stage, in situ reporter) PMID:29293491
- srx-113 (7TM GPCR serpentine receptor class x (Srx) domain-containing protein): (Nematoda Life Stage, in situ reporter) PMID:29293491
- str-33 (G-protein coupled receptor str-33): (Nematoda Life Stage, in situ reporter) PMID:21937442
- svh-5 (ETS domain-containing protein;Ets-domain protein): (Nematoda Life Stage, in situ reporter) PMID:26539892
- tba-1 (Tubulin alpha chain): (Nematoda Life Stage, immunohistochemistry) PMID:7742369; (Nematoda Life Stage, in situ reporter) PMID:7742369; 1 more
- tba-2 (Tubulin alpha-2 chain): (Nematoda Life Stage, in situ reporter) PMID:8263934
- tiam-1 (DH domain-containing protein): (Nematoda Life Stage, in situ reporter) PMID:22570618
- txdc-9 (Thioredoxin domain-containing protein 9): (Nematoda Life Stage, RNA in situ) PMID:25575561
- tyra-2 (Tyramine receptor tyra-2): (Nematoda Life Stage, in situ reporter) PMID:26539892
- unc-104 (Kinesin-like protein unc-104): (Nematoda Life Stage, in situ reporter) PMID:24373971
- unc-32 (V-type proton ATPase 116 kDa subunit a 1): (Nematoda Life Stage, in situ reporter) PMID:11110798
- unc-36 (Voltage-dependent calcium channel unc-36): (Nematoda Life Stage, in situ reporter) PMID:16838374
- unc-51 (Serine/threonine-protein kinase unc-51): (Nematoda Life Stage, expression assay) PMID:31676756
- unc-69 (Short coiled-coil protein;Short coiled-coil protein homolog): (Nematoda Life Stage, in situ reporter) PMID:16725058
- unc-7 (Innexin;Innexin unc-7): (Nematoda Life Stage, in situ reporter) PMID:31995033
- unc-73 (CRAL-TRIO domain-containing protein;DH domain-containing protein;Rho guanine nucleotide exchange factor 26;Triple functional domain protein): (Nematoda Life Stage, in situ reporter) PMID:9529254
- unc-86 (Transcription factor unc-86): (L4 larva Ce, expression assay) PMID:32814896; (Nematoda Life Stage, immunohistochemistry) PMID:2257628; 2 more
- unc-9 (Innexin;Innexin unc-9): (Nematoda Life Stage, in situ reporter) PMID:19621339
- unc-97 (LIM domain-containing protein unc-97): (Nematoda Life Stage, in situ reporter) PMID:9885243
- vab-1 (Ephrin receptor 1): (Nematoda Life Stage, immunohistochemistry) PMID:22383893
- vab-3 (Paired box protein 6 homolog): (L4 larva Ce, in situ reporter) PMID:32814896
- zag-1 (Zinc finger E-box-binding homeobox protein zag-1): (L4 larva Ce, in situ reporter) PMID:32814896; (Nematoda Life Stage, in situ reporter) PMID:30291162
- zyg-8 (Serine/threonine-protein kinase zyg-8): (Nematoda Life Stage, immunohistochemistry) PMID:22956537

Structure: PLMR
Posterior lateral microtubule cell, touch receptor
Identifier: WBbt:0004103
Parent terms: is a PLM; is a lumbar right ganglion neuron
